# GO0031264 death inducing signaling complex

Organism: Mus musculus
Source: miEAA, miRWalk GO mature

microRNAs (5):
- mmu-miR-124-3p
- mmu-miR-134-5p
- mmu-miR-146a-5p
- mmu-miR-155-5p
- mmu-miR-362-5p
